Organism: Homo sapiens
Source: Harmonizome dataset DisGeNET Gene-Disease Associations
Set type: disease
Association: gene-disease associations curated from genetic association studies
Measurement: genetic association by data aggregation from genome-wide association and other genetic association studies

Genes (42):
NEUROD1, GLIS2, GCK, PTF1A, ZFP57, HNF1B, GLIS3, FOXP3, SOX3, PAX4, FOXM1, AGPAT2, INS-IGF2, BCL2A1, IER3IP1, PLAGL1, HLA-DRB1, GCG, MNX1, KCNJ11, INSR, PHPT1, ABCC8, ASAH1, SLC19A2,
NKX2-2, IL2RA, POMC, RFX6, GATA4, HNF1A, EIF2AK3, KLF11, ZACN, HNF4A, INS, STAT3, PDHX, GATA6, NEUROG3, PDX1, SLC2A2

Set: Neonatal Diabetes Mellitus
Link: https://www.disgenet.org/browser/0/1/0/C0158981
